Kinase: EPHA8 (EPH receptor A8)
Species: Homo sapiens
Database: PTMsigDB
Category: kinase substrate sites from in vitro kinase-to-phosphosite screens

Substrates and sites (117):
- ACBD3 (acyl-CoA binding domain containing 3): Y492
- ACLY (ATP citrate lyase): Y384
- ACO2 (aconitase 2): Y42; Y45
- ACOX1 (acyl-CoA oxidase 1): Y629
- ACP1 (acid phosphatase 1): Y132; Y143
- ACTN1 (actinin alpha 1): Y12
- ACTR1B (actin related protein 1B): Y4
- AMPD2 (adenosine monophosphate deaminase 2): Y116
- ANKHD1 (ankyrin repeat and KH domain containing 1): Y1269
- ATG2B (autophagy related 2B): Y264
- ATP2B1 (ATPase plasma membrane Ca2+ transporting 1): Y1093
- CCT4 (chaperonin containing TCP1 subunit 4): Y449
- CDC37 (cell division cycle 37, HSP90 cochaperone): Y298
- CDC5L (cell division cycle 5 like): Y511
- CDK6 (cyclin dependent kinase 6): Y24
- CLINT1 (clathrin interactor 1): Y293
- CLTC (clathrin heavy chain): Y1477
- CNOT9 (CCR4-NOT transcription complex subunit 9): Y23
- COPA (coat protein complex I subunit alpha): Y249
- CPD (carboxypeptidase D): Y1097
- CSNK2A2 (casein kinase 2 alpha 2): Y13
- CTNND1 (catenin delta 1): Y865
- CYRIB (CYFIP related Rac1 interactor B): Y36
- DBN1 (drebrin 1): Y163
- DDR2 (discoidin domain receptor tyrosine kinase 2): Y481
- DDX3X (DEAD-box helicase 3 X-linked): Y69
- DIDO1 (death inducer-obliterator 1): Y1700
- DPF2 (double PHD fingers 2): Y172
- DSTN (destrin, actin depolymerizing factor): Y82; Y85
- DYNC1LI1 (dynein cytoplasmic 1 light intermediate chain 1): Y197
- DYNC1LI2 (dynein cytoplasmic 1 light intermediate chain 2): Y107
- E9PLY5: Y23
- EEF1AKMT4 (EEF1A lysine methyltransferase 4): Y25
- EEF2 (eukaryotic translation elongation factor 2): Y671
- EGFR (epidermal growth factor receptor): Y1197
- EIF3L (eukaryotic translation initiation factor 3 subunit L): Y36
- EIF4A3 (eukaryotic translation initiation factor 4A3): Y155
- EIF4B (eukaryotic translation initiation factor 4B): Y316
- ELP3 (elongator acetyltransferase complex subunit 3): Y132
- EMD (emerin): Y94; Y95
- EPHB3 (EPH receptor B3): Y608; Y614
- EPHB4 (EPH receptor B4): Y590; Y596
- ERP29 (endoplasmic reticulum protein 29): Y66
- FASN (fatty acid synthase): Y2454
- FDPS (farnesyl diphosphate synthase): Y51
- FLNA (filamin A): Y2371
- FNBP1L (formin binding protein 1 like): Y291
- G6PD (glucose-6-phosphate dehydrogenase): Y112
- GARS1 (glycyl-tRNA synthetase 1): Y453
- GBE1 (1,4-alpha-glucan branching enzyme 1): Y173; Y200
- GSTP1 (glutathione S-transferase pi 1): Y64
- GTF2F2 (general transcription factor IIF subunit 2): Y124
- GYG1 (glycogenin 1): Y315
- HBS1L (HBS1 like translational GTPase): Y58
- HDLBP (high density lipoprotein binding protein): Y40
- HNRNPK (heterogeneous nuclear ribonucleoprotein K): Y256
- HNRNPLL (heterogeneous nuclear ribonucleoprotein L like): Y34
- HNRNPM (heterogeneous nuclear ribonucleoprotein M): Y64
- HSP90B1 (heat shock protein 90 beta family member 1): Y677
- HSPA8 (heat shock protein family A (Hsp70) member 8): Y431
- HTATSF1 (HIV-1 Tat specific factor 1): Y650
- IPO8 (importin 8): Y598
- KATNB1 (katanin regulatory subunit B1): Y382
- KLC2 (kinesin light chain 2): Y357
- LDHB (lactate dehydrogenase B): Y240
- LMNA (lamin A/C): Y211
- MAP3K2 (mitogen-activated protein kinase kinase kinase 2): Y250
- MATR3 (matrin 3): Y250
- MCM5 (minichromosome maintenance complex component 5): Y248
- MSH2 (mutS homolog 2): Y172
- MTPN (myotrophin): Y21
- MYO1E (myosin IE): Y971
- NMT1 (N-myristoyltransferase 1): Y37
- P0DN76: Y4
- PDIA6 (protein disulfide isomerase family A member 6): Y249
- PDP1 (pyruvate dehydrogenase phosphatase catalytic subunit 1): Y381
- PDXK (pyridoxal kinase): Y6
- PGRMC1 (progesterone receptor membrane component 1): Y180
- PKP3 (plakophilin 3): Y390
- PLEC (plectin): Y3225
- PM20D2 (peptidase M20 domain containing 2): Y314
- PMM2 (phosphomannomutase 2): Y64; Y66
- PNP (purine nucleoside phosphorylase): Y249
- POLR2B (RNA polymerase II subunit B): Y845
- PPFIBP1 (PPFIB scaffold protein 1): Y798
- PPIP5K1 (diphosphoinositol pentakisphosphate kinase 1): Y267
- PPP5C (protein phosphatase 5 catalytic subunit): Y119; Y313
- PRKDC (protein kinase, DNA-activated, catalytic subunit): Y4046
- PSMA2 (proteasome 20S subunit alpha 2): Y57
- PSMC1 (proteasome 26S subunit, ATPase 1): Y439
- PTK2 (protein tyrosine kinase 2): Y407
- Q9UN81: Y52
- RAB1B (RAB1B, member RAS oncogene family): Y5
- RAB7A (RAB7A, member RAS oncogene family): Y183
- RBCK1 (RANBP2-type and C3HC4-type zinc finger containing 1): Y220
- RBM4 (RNA binding motif protein 4): Y37
- RCC1L (RCC1 like): Y216
- RHOA (ras homolog family member A): Y34
- RHOC (ras homolog family member C): Y34
- RNF113A (ring finger protein 113A): Y249
- RPL10 (ribosomal protein L10): Y57
- RPSA (ribosomal protein SA): Y156
- SF3A3 (splicing factor 3a subunit 3): Y479
- SHMT2 (serine hydroxymethyltransferase 2): Y207
- SMAP2 (small ArfGAP2): Y13
- SND1 (staphylococcal nuclease and tudor domain containing 1): Y908
- SPTBN1 (spectrin beta, non-erythrocytic 1): Y493
- SPTLC2 (serine palmitoyltransferase long chain base subunit 2): Y557
- TAGLN2 (transgelin 2): Y8
- TBL1XR1 (TBL1X/Y related 1): Y446
- TKT (transketolase): Y4
- TLN1 (talin 1): Y127
- TMEM192 (transmembrane protein 192): Y209
- TXNL4B (thioredoxin like 4B): Y146
- TXNRD1 (thioredoxin reductase 1): Y277; Y163
- WARS1 (tryptophanyl-tRNA synthetase 1): Y316
- YBX1 (Y-box binding protein 1): Y158
